GRK1
Homo sapiens, Harmonizome dataset Pathway Commons Protein-Protein Interactions

G protein-coupled receptor kinase 1. This gene encodes a member of the guanine nucleotide-binding protein (G protein)-coupled receptor kinase subfamily of the Ser/Thr protein kinase family. The protein phosphorylates rhodopsin and initiates its deactivation. Defects in GRK1 are known to cause Oguchi disease 2 (also known as stationary night blindness Oguchi type-2). [provided by RefSeq, Jul 2008] (NCBI Entrez Gene Database, 6011)

Link: http://www.ncbi.nlm.nih.gov/gene/6011
Set type: interacting protein
Association: protein-protein associations from low-throughput or high-throughput protein-protein interaction data
Measurement: association by data aggregation

Genes (63):
- DRD2 (dopamine receptor D2)
- ADRB1 (adrenoceptor beta 1)
- HTR6 (5-hydroxytryptamine receptor 6)
- RHO (rhodopsin)
- GNB1 (G protein subunit beta 1)
- GNGT1 (G protein subunit gamma transducin 1)
- GNG2 (G protein subunit gamma 2)
- ADRA2B (adrenoceptor alpha 2B)
- GRM2 (glutamate metabotropic receptor 2)
- GNAL (G protein subunit alpha L)
- CHRM4 (cholinergic receptor muscarinic 4)
- PRKACA (protein kinase cAMP-activated catalytic subunit alpha)
- GNB2 (G protein subunit beta 2)
- HTR1B (5-hydroxytryptamine receptor 1B)
- GRM7 (glutamate metabotropic receptor 7)
- ADRB3 (adrenoceptor beta 3)
- SSTR2 (somatostatin receptor 2)
- HTR7 (5-hydroxytryptamine receptor 7)
- SSTR3 (somatostatin receptor 3)
- PDE6D (phosphodiesterase 6D)
- GNG10 (G protein subunit gamma 10)
- CAV1 (caveolin 1)
- SNCA (synuclein alpha)
- DRD4 (dopamine receptor D4)
- GNGT2 (G protein subunit gamma transducin 2)
- HTR1F (5-hydroxytryptamine receptor 1F)
- GNG5 (G protein subunit gamma 5)
- ADORA1 (adenosine A1 receptor)
- OPRL1 (opioid related nociceptin receptor 1)
- GNG3 (G protein subunit gamma 3)
- ADRA2C (adrenoceptor alpha 2C)
- GNG7 (G protein subunit gamma 7)
- CHRM2 (cholinergic receptor muscarinic 2)
- RCVRN (recoverin)
- HTR5A (5-hydroxytryptamine receptor 5A)
- OPRD1 (opioid receptor delta 1)
- SSTR4 (somatostatin receptor 4)
- GNAI1 (G protein subunit alpha i1)
- SNCB (synuclein beta)
- SSTR5 (somatostatin receptor 5)
- GNAI3 (G protein subunit alpha i3)
- OPRK1 (opioid receptor kappa 1)
- GNG8 (G protein subunit gamma 8)
- GRM4 (glutamate metabotropic receptor 4)
- HTR4 (5-hydroxytryptamine receptor 4)
- ADRB2 (adrenoceptor beta 2)
- HRH2 (histamine receptor H2)
- GNAI2 (G protein subunit alpha i2)
- OPRM1 (opioid receptor mu 1)
- CALM1 (calmodulin 1)
- CALML3 (calmodulin like 3)
- GRM6 (glutamate metabotropic receptor 6)
- HTR1E (5-hydroxytryptamine receptor 1E)
- GNG12 (G protein subunit gamma 12)
- GNG4 (G protein subunit gamma 4)
- GRM3 (glutamate metabotropic receptor 3)
- ADORA3 (adenosine A3 receptor)
- HTR1A (5-hydroxytryptamine receptor 1A)
- GRM8 (glutamate metabotropic receptor 8)
- FFAR4 (free fatty acid receptor 4)
- SSTR1 (somatostatin receptor 1)
- HTR1D (5-hydroxytryptamine receptor 1D)
- SNCG (synuclein gamma)
